Disease: amelogenesis imperfecta type 1H
Species: Rattus norvegicus
Database: Rat Genome Database disease ontology annotations
Description: An amelogenesis imperfecta that has material basis in homozygous or compound heterozygous mutation in the integrin beta-6 gene (ITGB6) on chromosome 2q24.
Identifier: DOID:0110064
Synonyms: AI1H; amelogenesis imperfecta type IH; ITGB6-related condition
Parent terms: is a autosomal recessive disease; is a amelogenesis imperfecta
Evidence codes: ISO sequence orthology

Genes annotated directly (2):
- Itgb6 (integrin subunit beta 6): ISO from OMIM; ISO from ClinVar PMID:14970781
- Wwox (WW domain-containing oxidoreductase): ISO from ClinVar
